# extracellular exosome biogenesis

Organism: Rattus norvegicus
Source: Gene Ontology annotations
Aspect: biological process
Evidence codes: IEA electronic annotation; ISO sequence orthology; ISS sequence or structural similarity

The assembly and secretion of an extracellular exosome, a membrane-bounded vesicle that is released into the extracellular region by fusion of the limiting endosomal membrane of a multivesicular body with the plasma membrane.

Genes annotated directly (2):
- Atp13a2 (ATPase cation transporting 13A2): involved in, IEA; ISO
- Pdcd6ip (programmed cell death 6 interacting protein): involved in, ISS; IEA; ISO

Further genes annotated to more specific terms (6):
Cd34, Cops5, Rab11a, Rab27a, Steap3, Tsg101

Identifier: GO:0097734
Synonyms: exosome assembly or secretion; exosome biogenesis; exosome production
Parent terms: is a extracellular vesicle biogenesis
Child terms with annotated genes: extracellular exosome assembly (1); exosomal secretion (5)
